Gene list: RFPL2
Species: Homo sapiens
Database: Enrichr library BioPlex 2017
Set type: proteins that physically interact with the named protein or belong to its complex
Resource: http://bioplex.hms.harvard.edu/

Genes (11):
AHNAK, BACH1, DMWD, DYRK1A, MIOS, PHLPP1, RB1, RFPL3, WDR73, ZNF507, ZNG1A
